Curated Gene Ontology annotations of one organism
Evidence codes: EXP inferred from experiment

extracellular region (cellular component, GO:0005576)
- P82851 (Potassium channel toxin kappa-KTx 1.2): located in, EXP PMID:12034709

Organism: Chersonesometrus fulvipes
